Organism: Mus musculus
Source: miEAA, GO Annotations mature

microRNAs (4):
- mmu-miR-138-5p
- mmu-miR-208a-3p
- mmu-miR-675-5p
- mmu-miR-9-5p

microRNA set: negative regulation of osteoblast differentiation (GO:0045668)
